Organism: Saccharomyces cerevisiae S288C
Source: Saccharomyces Genome Database phenotype annotations

Genes whose perturbation gives this phenotype (2):
- ARR1 (Arr1p): null, classical genetics, slight sensitivity; similar results in S288C background; MIC 10.0 PMID:14978214
- YAP1 (DNA-binding transcription factor YAP1): null, classical genetics, similar results in S288C background; MIC 2.0 PMID:14978214

Phenotype: resistance to chemicals: decreased (dipotassium bis[mu-tartrato(4-)]diantimonate(2-) trihydrate)
Parent terms: is a resistance to chemicals: decreased
